Organism: Mus musculus (genes given as human orthologs)
Source: Harmonizome dataset MPO Gene-Phenotype Associations
Set type: phenotype
Association: gene-phenotype associations from phenotyping studies of knockout mice
Measurement: association by various assays depending on phenotype

Genes (21):
- APAF1 (apoptotic peptidase activating factor 1)
- COL18A1 (collagen type XVIII alpha 1 chain)
- CP (ceruloplasmin)
- FGFR2 (fibroblast growth factor receptor 2)
- FOXC1 (forkhead box C1)
- GDF7 (growth differentiation factor 7)
- GSX2 (GS homeobox 2)
- KDM2B (lysine demethylase 2B)
- L1CAM (L1 cell adhesion molecule)
- LATS2 (large tumor suppressor kinase 2)
- MKS1 (MKS transition zone complex subunit 1)
- MSX1 (msh homeobox 1)
- MYH10 (myosin heavy chain 10)
- NEK1 (NIMA related kinase 1)
- NPAS3 (neuronal PAS domain protein 3)
- PHOX2B (paired like homeobox 2B)
- RB1 (RB transcriptional corepressor 1)
- TEAD1 (TEA domain transcription factor 1)
- TMEM67 (transmembrane protein 67)
- UCHL5 (ubiquitin C-terminal hydrolase L5)
- ZNF423 (zinc finger protein 423)

Gene list: abnormal fourth ventricle morphology
any structural anomaly of the irregularly shaped cavity in the rhombencephalon, between the medulla oblongata, the pons, and the isthmus in front, and the cerebellum behind; it is continuous with the central canal of the cord below and with the cerebral aqueduct above, and through its lateral and median apertures it communicates with the subarachnoid space (Mammalian Phenotype Ontology, MP_0000828)
Link: http://www.informatics.jax.org/searches/Phat.cgi?id=MP:0000828
